# ZNF546 (zinc finger protein 546)

Organism: Homo sapiens
Source: ChEA3 tissue library, colon
Content: genes co-expressed with the factor in samples of this tissue

Co-expressed genes (300):
CA5B, CEP43, TCF23, CACNA1A, WTIP, ZNF280D, NANOG, TCTN1, ZNF333, ZNF891, PPM1K, ZNF268, PGBD4, SSTR2, CFAP107, MCF2L2, C2orf92, TOGARAM2, CRPPA, RILPL1, RP11-58E21.1, PKD1L2, FRRS1L, KCNB1, CYP1A2,
KLRD1, CFAP251, SLFN12L, CLN5, CCDC122, ZNF26, ZNF382, ZNF426, ASB3, CCDC144A, FAM228B, HNRNPA1P54, ADAM32, INTU, DZANK1, CFAP221, SAG, NKAP, SRD5A1, ZNF562, XKR5, KIAA2012, MTO1, CHST12, ACBD7,
PPP5D1P, KIR3DX1, ZNF780A, YWHAQP5, CYP4F8, GLB1L3, MORN3, ZSCAN30, NEGR1, ZNF419, HTN1, GALR1, ZNF774, ZNF445, RP5-1000K24.2, MRPL42, OLA1P3, FGF13, CYB5R5, ZNF383, POU5F2, SCRG1, MTRFR, PDE11A, CARF,
SPATA17, PCDHA4, ZNF431, TEX9, ZDHHC15, SLITRK5, EFCAB6, GTF2IP7, CCDC144CP, C2orf81, TRMT9B, MAGI2, SEC14L6, ZNF493, TTC7B, SCAND2P, CCDC30, ZBTB8B, GPR137C, ZNF527, ZNF430, PLD5, AP003068.18, PINLYP, KIF6,
LLNLF-187D8.1, OPRM1, CFAP206, CFAP69, SLC1A6, ABCA9, FAM227A, HERC4, USP8, ZNF37BP, SFXN2, LDHAL6CP, TPTE2P2, LRRC74B, OR7D2, RP11-24B13.2, PLEKHD1, ZNF675, LCLAT1, PXMP4, ERVW-1, FBXO15, FAM221A, AP002962.1, SLC7A14,
KYNU, RP11-169L17.3, CCDC144BP, AP4S1, CCL16, SCART1, CNDP1, ZNF835, PLEKHA5, MYO15A, TRPM8, RP11-386I23.1, FAM241A, RP5-1198O20.5, SLC35E3, SCD5, STK33, NPFFR1, DENND2C, DRC8, CTCFL, PARP15, ZNF788P, TMC2, MYCBPAP,
SPTLC3, ATAD3C, ZKSCAN3, CSMD3, ZNF557, UNC80, ADAMTS16, SPATA6L, RP11-354K4.1, PLA2G2C, ZNF667, ZNF670-ZNF695, ZNF8, ZNF429, TIGD1, RBM22P2, CTD-2311M21.2, ZNF37A, AP006285.1, AP006285.2, CYP46A1, CFAP92, NWD1, CSPG4P12, ZC3H11D,
C12orf60, TMEM213, CTD-2554C21.2, CCDC169, ZNF626, FGF12, APOL4, RPS6KA5, LINC02210, NEK5, MYLK3, ASPA, VWA5B1, RP11-307A17.2, MGAT4C, TTC34, KCNV1, ZNF674, FTO, SHISA9, WHAMMP2, CFAP74, OPRD1, METTL8, ANKRD18B,
TRIM73, AP1M1, GRM6, TCAF2, LPIN1, L3MBTL1, IZUMO1, EYS, FAM153B, KAT7, ADGRD2, POTEC, TPH2, EFCAB12, ST8SIA5, ORC4, SLC36A2, RP11-453N18.1, RPAP2, TCTN2, AC008072.1, RP11-586D19.1, TRAPPC3L, NME7, ARHGAP28,
ADCY2, SV2B, GLIPR1L2, GRIK2, TNFRSF9, XRCC2, RP11-484L7.1, CACNB4, RP11-597G23.1, ZFP14, ATP1A4, NXNL2, TPTEP1, ZNF713, RP11-111M22.2, RHD, CYP17A1, ZNF329, WHAMMP3, ZNF480, ZNF568, ZNF829, TSPAN10, RSPH3, FRK,
PRDM5, AL023806.1, ZNF765, ZFP42, SLC16A10, MLANA, ANKRD20A19P, UNC13C, ZYG11A, LINC02898, CRX, EPPIN, WDPCP, MAS1, PHACTR3, CATSPERG, ATP5F1AP10, ZNF471, TSLIG3C, AC008132.13, ZNF726, SMAD2, KCNA7, MIPOL1, SHOX,
SLC4A8, ZNF225, ICA1L, TEX35, L2HGDH, RP11-484L7.2, ZNF554, RP11-74M13.4, WDR17, AS3MT, SRGAP1, HTRA4, AC000367.1, SLC24A2, MOBP, NOS2P3, DYNAP, PUS7L, RP11-9J18.1, KCNG4, SRARP, ZNF470, CCDC38, CCDC125, SLC13A4
